Organism: Homo sapiens
Source: singleCellBase
Tissue: Eye or Liver

Markers, PMID 31980621 (1):
- RPE65 (retinoid isomerohydrolase RPE65)

Cell type: Epithelial cell, Eye or Liver
Subtypes: Retina pigment epithelium
Papers: Single-cell analysis reveals new evolutionary complexity in uveal melanoma
